# GOBP_MHC_CLASS_I_BIOSYNTHETIC_PROCESS

Organism: Mus musculus
Source: MSigDB 2026.2.Mm, GO biological process

MHC class I biosynthetic process

Members (7):
- Taf7 (TATA-box binding protein associated factor 7)
- Ciita (class II transactivator)
- Pml (promyelocytic leukemia)
- Hsph1 (heat shock 105kDa/110kDa protein 1)
- Nlrp12 (NLR family, pyrin domain containing 12)
- Nlrc5 (NLR family, CARD domain containing 5)
- Il33 (interleukin 33)

Exact source: GO:0045341
